# presynaptic membrane organization

Organism: Bos taurus
Source: Gene Ontology annotations
Aspect: biological process
Evidence codes: IEA electronic annotation

A process which results in the assembly, arrangement of constituent parts, or disassembly of a presynaptic membrane, including any proteins associated with the membrane, but excluding other cellular components. A presynaptic membrane is a specialized area of membrane of the axon terminal that faces the plasma membrane of the neuron or muscle fiber with which the axon terminal establishes a synaptic junction.

Genes annotated directly (1):
- CNTN2 (contactin 2): involved in, IEA

Further genes annotated to more specific terms (3):
LRP4, NLGN2, NLGN3

Identifier: GO:0097090
Synonyms: pre-synaptic membrane organization; presynaptic membrane organisation
Parent terms: is a membrane organization; part of synapse organization
Child terms with annotated genes: presynaptic membrane assembly (3)
